PCNA-p21 complex
Xenopus laevis, Gene Ontology annotations

A protein complex that contains the cyclin-dependent protein kinase inhibitor p21WAF1/CIP1 bound to PCNA; formation of the complex inhibits DNA replication.

Identifier: GO:0070557
Parent terms: is a nuclear protein-containing complex
Aspect: cellular component
Evidence codes: ISS sequence or structural similarity

Genes annotated directly (1):
- pcna.S (proliferating cell nuclear antigen S homeolog): part of, ISS
